Set: PMC8507136-12935 2021 2224 MOESM5 ESM.xlsx-CREB1 Downregulated RRHO list-Unnamed 35 CREB1
Species: Homo sapiens
Database: Enrichr library Rummagene transcription factors
Study: PMC8507136
Set type: gene sets mined from supplementary tables of open-access papers
Resource: https://rummagene.com/

Genes (78):
EPS8L1, CHMP6, ABCB6, CD83, KCNJ18, MYDGF, AHCY, OLFM1, CLIC3, SMIM11, HYAL2, CCND3, FJX1, IGFBP4, GLDC, GTPBP6, TUBB3, KLC3, DUS3L, GPR37, CXCR5, TM4SF20, DMBT1, BTBD6, ACTC1,
NEK6, ZNF672, FST, PTGS1, SLC22A14, MMP17, SNRPN, SDC1, SPINK6, CGA, IFFO1, BATF3, LRFN4, GCDH, CDKN1C, TH, METRNL, CEBPD, SNURF, NCDN, PLXND1, FAM174C, SH3TC1, ATF5, MMP23B,
FAM20C, FZD2, CD151, PCSK6, HBA1, OGDH, PRKAR1B, CSRP1, GALNS, CREM, BTD, KCNJ12, SRM, SPINT1, GABRB3, HBEGF, CRYBG2, KPTN, FOXQ1, GALR2, HBA2, MRPL12, TGM2, NPTX1, OSR2,
LRRC38, SLC2A9, TMED3
